Organism: Candida dubliniensis CD36
Source: Gene Ontology annotations
Aspect: biological process
Evidence codes: IEA electronic annotation

Genes annotated directly (1):
- CD36_81010 (uncharacterized protein): acts upstream of or within, IEA

GO term: Group I intron splicing
The splicing of Group I introns. This occurs by a ribozymic mechanism where the intron sequence forms a distinct 3D structure, characteristic of Group I introns and involved in determining the locations of the splice sites (there do not appear to be consensus splice site sequences) as well as having a role in catalyzing the splicing reactions, though protein factors are also required in vivo. Splicing occurs by a series of two transesterification reactions, generally with exogenous guanosine as the initiating nucleophile. The intron is excised as a linear piece (though it may subsequently circularize).
Identifier: GO:0000372
Parent terms: is a RNA splicing, via transesterification reactions with guanosine as nucleophile
